# regulation of stress-activated MAPK cascade

Organism: Homo sapiens
Source: Gene Ontology annotations
Aspect: biological process
Evidence codes: IBA biological aspect of ancestor; IEA electronic annotation; IMP mutant phenotype; ISS sequence or structural similarity; TAS traceable author statement

Any process that modulates the frequency, rate or extent of signal transduction mediated by the stress-activated MAPK cascade.

Genes annotated directly (8):
- FAS (Fas cell surface death receptor): involved in, IMP PMID:11096076; IBA
- GSTP1 (glutathione S-transferase pi 1): involved in, ISS
- MAP2K1 (mitogen-activated protein kinase kinase 1): involved in, TAS PMID:19565474; IEA
- MAP2K2 (mitogen-activated protein kinase kinase 2): involved in, TAS PMID:19565474; IEA
- MAPK1 (mitogen-activated protein kinase 1): involved in, TAS PMID:19565474; IEA
- MAPK3 (mitogen-activated protein kinase 3): involved in, TAS PMID:19565474; IEA
- NBR1 (NBR1 autophagy cargo receptor): involved in, ISS; IEA
- PAGE4 (PAGE family member 4): involved in, TAS PMID:30658679

Shown not to apply (1):
- GREM1 (gremlin 1, DAN family BMP antagonist): involved in, ISS PMID:9660951

Further genes annotated to more specific terms (24):
ARL6IP5, CARD9, EIF2AK2, FOXM1, FOXO1, IGBP1, IGFBP6, IL26, INAVA, KLHDC10, MAPK8IP2, MID1, MYC, NOD2, PDCD10, PPIA, QARS1, SCIMP, SEMA4C, STK25, TAOK1, TAOK2, TAOK3, TGFB2

Identifier: GO:0032872
Synonyms: regulation of p38 MAPK signaling; regulation of p38 MAPK signalling; regulation of stress-activated MAPK signaling pathway; regulation of stress-activated MAPK signalling pathway; regulation of stress-activated MAPKKK cascade; regulation of stress-activated MAPKKK signaling pathway
Parent terms: is a regulation of MAPK cascade; is a regulation of stress-activated protein kinase signaling cascade
Regulates: regulates stress-activated MAPK cascade
Child terms with annotated genes: negative regulation of stress-activated MAPK cascade (7); positive regulation of stress-activated MAPK cascade (18)
